quinacrine
Homo sapiens, DSigDB

Evidence: PubChem bioassay activity

Targets (15):
- ATAD5 (ATPase family AAA domain containing 5): Potency 2.5918 uM
- CBFB (core-binding factor subunit beta)
- DRD1 (dopamine receptor D1): Potency 11.2202 uM
- EHMT2 (euchromatic histone lysine methyltransferase 2): Potency 8.4368 uM
- FEN1 (flap structure-specific endonuclease 1): Potency 10.6213 uM; Potency 12.5893 uM; Potency 15.003 uM
- MTOR (mechanistic target of rapamycin kinase): Potency 14.6892 uM; Potency 16.4816 uM; Potency 18.4927 uM
- NPSR1 (neuropeptide S receptor 1): Potency 10.0 uM
- POLB (DNA polymerase beta): Potency 7.0795 uM
- POLI (DNA polymerase iota): Potency 19.9526 uM
- POLK (DNA polymerase kappa): Potency 50.1187 uM
- RGS4 (regulator of G protein signaling 4): Potency 21.1923 uM
- RUNX1 (RUNX family transcription factor 1)
- STK33 (serine/threonine kinase 33)
- TDP1 (tyrosyl-DNA phosphodiesterase 1): Potency 4.4668 uM; Potency 5.6234 uM
- USP1 (ubiquitin specific peptidase 1): Potency 20.9696 uM; Potency 79.4328 uM
